# GOBP_NEURON_PROJECTION_EXTENSION

Organism: Homo sapiens
Source: MSigDB 2026.2.Hs, GO biological process

neuron projection extension

Members (136):
ZFYVE27 CACNG7 LLPH L1CAM PPP3CB SEMA3G PLXNA4 EDN2 SEMA3F VEGFA UNC13A MEGF8 FLRT1 DCLK1 NRP2 GOLGA4 MAPT EDNRA PTPRS CDK5 EDN1 CLASP2 RAB21 SMURF1 CPNE8
PLAA KIAA0319 CDH2 RUFY3 DNM2 NEDD4L OLFM1 ANAPC2 MT3 NRP1 NRCAM SIN3A TRPC5 TRPV2 BMPR2 MACF1 CPNE1 JUP ALCAM ISLR CPNE5 CPNE6 LIMK1 ULK1 CLSTN3
CYFIP2 SEMA6D TWF2 MAP3K13 SSNA1 MUL1 PLXNA3 NRN1L SH3GL2 ISLR2 SYT2 NTN1 SLC9A6 BCL11A SLC39A12 CDKL3 SLC23A2 ULK2 SEMA3A MAP2 CYFIP1 ITGA4 RIMS1 APOE ARHGAP4
WASF1 TMEM108 TNN ABL1 RASAL1 EIF2AK4 DSCAM GSK3B ADNP CXCL12 BSG RIMS2 SYT4 SNX32 SYT17 NLGN3 C9orf72 POU4F2 NRN1 CDH1 SLIT2 CTTN RTN4 RNF157 CPNE9
IMPACT MAG SYT3 SEMA6C RNF6 GDI1 AUTS2 MAP1B SLIT3 DISC1 SEMA7A PRKN ST8SIA2 S100B OSTN SHTN1 ADCY10 EDN3 VIM CTNNB1 SYT1 SLIT1 CDKL5 PRICKLE1 FLRT3
PAFAH1B1 POSTN TRIM46 SEMA5B USP9X RTN4R PAK1 ITSN2 SEMA5A TSC22D4 DIP2B

Exact source: GO:1990138
